microRNA set: Zbed6
Species: Mus musculus
Database: miEAA, NPInter mature

microRNAs (4):
mmu-miR-466l-3p, mmu-miR-128-3p, mmu-miR-410-3p, mmu-miR-141-3p
